Gene set: PMC11481653-mmc33.pdf-143-RELB_RELB
Species: Homo sapiens
Database: Harmonizome dataset Rummagene Transcription Factor Associations 2026
Study: PMC11481653
Set type: transcription factor
Association: gene-transcription factor associations from automated text-mining of biomedical literature
Measurement: association by text-mining

Genes (12):
- BAAT (bile acid-CoA:amino acid N-acyltransferase)
- MZB1 (marginal zone B and B1 cell specific protein)
- GGTLC2 (gamma-glutamyltransferase light chain 2)
- LIMCH1 (LIM and calponin homology domains 1)
- CNR1 (cannabinoid receptor 1)
- ALDH1L1 (aldehyde dehydrogenase 1 family member L1)
- TMEM229A (transmembrane protein 229A)
- CD6 (CD6 molecule)
- VMP1 (vacuole membrane protein 1)
- FNDC4 (fibronectin type III domain containing 4)
- ASIC1 (acid sensing ion channel subunit 1)
- LYPD1 (LY6/PLAUR domain containing 1)
